Lymph_Node-memory b cell
Homo sapiens, Harmonizome dataset Tabula Sapiens Gene-Cell Associations

memory b cell from lymph node associated with CL_0000787 (Tabula Sapiens)

Set type: cell type
Association: gene-cell type associations by differential expression of gene across cell types
Measurement: gene expression by RNA-seq

Genes (100):
- RNGTT (RNA guanylyltransferase and 5'-phosphatase)
- HLA-DQA1 (major histocompatibility complex, class II, DQ alpha 1)
- SHISA8 (shisa family member 8)
- CD79B (CD79b molecule)
- KLF2 (KLF transcription factor 2)
- CD52 (CD52 molecule)
- TNFRSF13C (TNF receptor superfamily member 13C)
- LYL1 (LYL1 basic helix-loop-helix family member)
- BCAS4 (breast carcinoma amplified sequence 4)
- IRF8 (interferon regulatory factor 8)
- TMEM156 (transmembrane protein 156)
- CLNK (cytokine dependent hematopoietic cell linker)
- TP53INP1 (tumor protein p53 inducible nuclear protein 1)
- GNG7 (G protein subunit gamma 7)
- SNX22 (sorting nexin 22)
- ST6GAL1 (ST6 beta-galactoside alpha-2,6-sialyltransferase 1)
- HVCN1 (hydrogen voltage gated channel 1)
- BTLA (B and T lymphocyte associated)
- AIM2 (absent in melanoma 2)
- SCIMP (SLP adaptor and CSK interacting membrane protein)
- TFEB (transcription factor EB)
- STAG3 (STAG3 cohesin complex component)
- RABEP2 (rabaptin, RAB GTPase binding effector protein 2)
- DRAM2 (DNA damage regulated autophagy modulator 2)
- SLC25A45 (solute carrier family 25 member 45)
- METTL8 (methyltransferase 8, tRNA N3-cytidine)
- PIP4K2A (phosphatidylinositol-5-phosphate 4-kinase type 2 alpha)
- RIC3 (RIC3 acetylcholine receptor chaperone)
- TCOF1 (treacle ribosome biogenesis factor 1)
- ADAM28 (ADAM metallopeptidase domain 28)
- TNFAIP8 (TNF alpha induced protein 8)
- L3MBTL3 (L3MBTL histone methyl-lysine binding protein 3)
- TLR10 (toll like receptor 10)
- PSMB9 (proteasome 20S subunit beta 9)
- GRAP (GRB2 related adaptor protein)
- SEL1L3 (SEL1L family member 3)
- CBFA2T3 (CBFA2/RUNX1 partner transcriptional co-repressor 3)
- CD37 (CD37 molecule)
- NCR3 (natural cytotoxicity triggering receptor 3)
- STK17A (serine/threonine kinase 17a)
- FCHSD2 (FCH and double SH3 domains 2)
- BCL11A (BCL11 transcription factor A)
- DCK (deoxycytidine kinase)
- SP100 (SP100 nuclear body protein)
- CIITA (class II major histocompatibility complex transactivator)
- TRAF5 (TNF receptor associated factor 5)
- SP110 (SP110 nuclear body protein)
- TXNIP (thioredoxin interacting protein)
- CD79A (CD79a molecule)
- PATL2 (PAT1 homolog 2)
- SP140L (SP140 like nuclear body protein)
- INPP5D (inositol polyphosphate-5-phosphatase D)
- CXCR4 (C-X-C motif chemokine receptor 4)
- ITPR1 (inositol 1,4,5-trisphosphate receptor type 1)
- BANK1 (B cell scaffold protein with ankyrin repeats 1)
- LTB (lymphotoxin beta)
- ZNF439 (zinc finger protein 439)
- PARP15 (poly(ADP-ribose) polymerase family member 15)
- HSH2D (hematopoietic SH2 domain containing)
- RAB37 (RAB37, member RAS oncogene family)
- MCOLN2 (mucolipin TRP cation channel 2)
- PGBD2 (piggyBac transposable element derived 2)
- HLA-DOB (major histocompatibility complex, class II, DO beta)
- ANKRD44 (ankyrin repeat domain 44)
- HLA-F (major histocompatibility complex, class I, F)
- BTG1 (BTG anti-proliferation factor 1)
- KBTBD8 (kelch repeat and BTB domain containing 8)
- LIMD2 (LIM domain containing 2)
- FCMR (Fc mu receptor)
- ZC3H12D (zinc finger CCCH-type containing 12D)
- ZNF92 (zinc finger protein 92)
- RALGPS2 (Ral GEF with PH domain and SH3 binding motif 2)
- ZNF556 (zinc finger protein 556)
- TEX9 (testis expressed 9)
- MBD4 (methyl-CpG binding domain 4, DNA glycosylase)
- TLE3 (TLE family member 3, transcriptional corepressor)
- OR52N4 (olfactory receptor family 52 subfamily N member 4)
- PKD2L2 (polycystin 2 like 2, transient receptor potential cation channel)
- KCNC1 (potassium voltage-gated channel subfamily C member 1)
- ORAI2 (ORAI calcium release-activated calcium modulator 2)
- ANKRD13A (ankyrin repeat domain 13A)
- TBC1D10C (TBC1 domain family member 10C)
- CD83 (CD83 molecule)
- STK4 (serine/threonine kinase 4)
- IL16 (interleukin 16)
- PKHD1L1 (PKHD1 like 1)
- BLK (BLK proto-oncogene, Src family tyrosine kinase)
- PCED1B (PC-esterase domain containing 1B)
- SH2B2 (SH2B adaptor protein 2)
- TLE1 (TLE family member 1, transcriptional corepressor)
- NEK6 (NIMA related kinase 6)
- TLR6 (toll like receptor 6)
- BTN2A2 (butyrophilin subfamily 2 member A2)
- IDS (iduronate 2-sulfatase)
- POU2F2 (POU class 2 homeobox 2)
- BTN3A1 (butyrophilin subfamily 3 member A1)
- OFD1 (OFD1 centriole and centriolar satellite protein)
- MICAL3 (microtubule associated monooxygenase, calponin and LIM domain containing 3)
- CD180 (CD180 molecule)
- PTPN6 (protein tyrosine phosphatase non-receptor type 6)
